muscle cell of abdominal 2 dorsal transverse muscle 1
Drosophila melanogaster, Alliance of Genome Resources curated wild-type expression

Any muscle cell (FBbt:00005074) that is part of some abdominal 2 dorsal transverse muscle 1 (FBbt:00058535).

Identifier: FBbt:00000719
Synonyms: A2 DT1 cell
Parent terms: is a muscle cell of A1-7 dorsal transverse muscle 1; is a abdominal 2 transverse muscle cell; part of abdominal 2 dorsal transverse muscle 1

Genes expressed here (1):
- slou (slouch): (embryonic stage, immunohistochemistry) PMID:1980118
